Organism: Homo sapiens
Source: miEAA, GO Annotations indirect mature

microRNAs (231):
hsa-miR-1200 hsa-miR-124-3p hsa-miR-1249-5p hsa-miR-1267 hsa-miR-1276 hsa-miR-1298-3p hsa-miR-1302 hsa-miR-1304-3p hsa-miR-1307-3p hsa-miR-1321 hsa-miR-1323 hsa-miR-134-3p hsa-miR-134-5p hsa-miR-142-3p hsa-miR-143-5p hsa-miR-1468-3p hsa-miR-149-3p hsa-miR-149-5p hsa-miR-185-3p hsa-miR-1908-5p hsa-miR-190a-3p hsa-miR-1913 hsa-miR-194-5p hsa-miR-1976 hsa-miR-203b-3p
hsa-miR-204-3p hsa-miR-2052 hsa-miR-219a-2-3p hsa-miR-2355-3p hsa-miR-23a-3p hsa-miR-23a-5p hsa-miR-23b-5p hsa-miR-2467-3p hsa-miR-297 hsa-miR-299-3p hsa-miR-30a-5p hsa-miR-3118 hsa-miR-3120-3p hsa-miR-3124-5p hsa-miR-3126-3p hsa-miR-3140-3p hsa-miR-3141 hsa-miR-3152-5p hsa-miR-3153 hsa-miR-3160-3p hsa-miR-3164 hsa-miR-3173-3p hsa-miR-3187-3p hsa-miR-3189-5p hsa-miR-3192-5p
hsa-miR-3202 hsa-miR-324-3p hsa-miR-329-5p hsa-miR-340-3p hsa-miR-34a-5p hsa-miR-3614-3p hsa-miR-3652 hsa-miR-367-5p hsa-miR-3680-3p hsa-miR-370-3p hsa-miR-3929 hsa-miR-4279 hsa-miR-4280 hsa-miR-4286 hsa-miR-4292 hsa-miR-4298 hsa-miR-4302 hsa-miR-4307 hsa-miR-4308 hsa-miR-4314 hsa-miR-4324 hsa-miR-433-5p hsa-miR-4423-5p hsa-miR-4430 hsa-miR-4435
hsa-miR-4437 hsa-miR-4446-3p hsa-miR-4478 hsa-miR-4481 hsa-miR-4487 hsa-miR-4492 hsa-miR-4498 hsa-miR-4501 hsa-miR-4508 hsa-miR-450b-5p hsa-miR-4510 hsa-miR-4514 hsa-miR-451b hsa-miR-4533 hsa-miR-4638-5p hsa-miR-4645-5p hsa-miR-4646-5p hsa-miR-4656 hsa-miR-4663 hsa-miR-4673 hsa-miR-4675 hsa-miR-4680-5p hsa-miR-4684-5p hsa-miR-4692 hsa-miR-4696
hsa-miR-4701-5p hsa-miR-4706 hsa-miR-4716-5p hsa-miR-4722-3p hsa-miR-4728-5p hsa-miR-4733-5p hsa-miR-4736 hsa-miR-4739 hsa-miR-4741 hsa-miR-4743-5p hsa-miR-4745-5p hsa-miR-4747-5p hsa-miR-4749-5p hsa-miR-4755-3p hsa-miR-4756-3p hsa-miR-4756-5p hsa-miR-4758-3p hsa-miR-4769-3p hsa-miR-4772-3p hsa-miR-4774-3p hsa-miR-4779 hsa-miR-4781-3p hsa-miR-4786-5p hsa-miR-483-5p hsa-miR-496
hsa-miR-498-5p hsa-miR-5001-5p hsa-miR-507 hsa-miR-5089-5p hsa-miR-513c-5p hsa-miR-514b-5p hsa-miR-518a-5p hsa-miR-5193 hsa-miR-5196-5p hsa-miR-520a-5p hsa-miR-525-5p hsa-miR-527 hsa-miR-544b hsa-miR-545-3p hsa-miR-548aj-5p hsa-miR-548aw hsa-miR-548c-3p hsa-miR-548f-5p hsa-miR-548g-5p hsa-miR-548o-3p hsa-miR-548s hsa-miR-548x-5p hsa-miR-557 hsa-miR-5571-5p hsa-miR-558
hsa-miR-5580-5p hsa-miR-5590-5p hsa-miR-561-5p hsa-miR-567 hsa-miR-5681a hsa-miR-5693 hsa-miR-5698 hsa-miR-5699-5p hsa-miR-588 hsa-miR-6073 hsa-miR-6075 hsa-miR-6079 hsa-miR-6083 hsa-miR-6127 hsa-miR-6129 hsa-miR-6130 hsa-miR-6132 hsa-miR-6133 hsa-miR-619-5p hsa-miR-6501-3p hsa-miR-6506-5p hsa-miR-657 hsa-miR-660-3p hsa-miR-663a hsa-miR-6721-5p
hsa-miR-6727-3p hsa-miR-6733-5p hsa-miR-6736-3p hsa-miR-6739-5p hsa-miR-6742-5p hsa-miR-6747-3p hsa-miR-6748-5p hsa-miR-6752-3p hsa-miR-6759-5p hsa-miR-676-3p hsa-miR-6778-3p hsa-miR-6783-5p hsa-miR-6785-5p hsa-miR-6787-3p hsa-miR-6787-5p hsa-miR-6791-3p hsa-miR-6791-5p hsa-miR-6793-5p hsa-miR-6797-5p hsa-miR-6808-5p hsa-miR-6817-5p hsa-miR-6820-3p hsa-miR-6827-3p hsa-miR-6829-3p hsa-miR-6830-5p
hsa-miR-6835-5p hsa-miR-6836-3p hsa-miR-6836-5p hsa-miR-6847-3p hsa-miR-6867-5p hsa-miR-6869-5p hsa-miR-6871-5p hsa-miR-6872-3p hsa-miR-6881-5p hsa-miR-6882-3p hsa-miR-6883-5p hsa-miR-6887-3p hsa-miR-6890-3p hsa-miR-6891-5p hsa-miR-6893-3p hsa-miR-6893-5p hsa-miR-7106-3p hsa-miR-7113-3p hsa-miR-7151-3p hsa-miR-7158-3p hsa-miR-7160-5p hsa-miR-744-3p hsa-miR-762 hsa-miR-769-5p hsa-miR-7974
hsa-miR-8087 hsa-miR-891a-3p hsa-miR-891b hsa-miR-92a-2-5p hsa-miR-940 hsa-miR-9500

microRNA set: protein to membrane docking (GO:0022615)
